Disease: combined immunodeficiency
Species: Rattus norvegicus
Database: Alliance of Genome Resources disease annotations
Description: A primary immunodeficiency disease that involves multiple components of the immune system.
Identifier: DOID:0111962
Parent terms: is a primary immunodeficiency disease
Child terms with annotated genes: immunodeficiency 130 with HPV-related verrucosis (1); combined immunodeficiency and megaloblastic anemia with or without hyperhomocysteinemia (1); B cell and dendritic cell deficiency (1); T cell, B cell, and NK cell deficiency (5); monocyte, dendritic cell, and NK cell deficiency (1); immunodeficiency 41 (1); immunodeficiency 12 (1); immunodeficiency 55 (1); immunodeficiency 50 (1); immunodeficiency 33 (1); immunodeficiency 71 (1); immunodeficiency 72 (1); immunodeficiency 73b with defective neutrophil chemotaxis and lymphopenia (1); immunodeficiency 73c with defective neutrophil chemotaxis and hypogammaglobulinemia (1); immunodeficiency 73a with defective neutrophil chemotaxis and leukocytosis (1); combined cellular and humoral immune defects with granulomas (2); severe combined immunodeficiency (34); combined T cell and B cell immunodeficiency (27)
Evidence codes: IEA electronic annotation

Associated genes (1):
- Copg1 (coat protein complex I subunit gamma 1): implicated via orthology, IEA based on Copg1 (Mmu)

Further genes annotated to more specific terms (73):
Ada, Ak2, Ak2-ps3, Arpc1b, Bach2, Bcl10, Bcl11b, Card11, Carmil2, Cd3d, Cd40, Cd40lg, Ciita, Coro1a, Ctnnbl1, Ctps1, Cxhxorf65, Dclre1c, Dock2, Fermt3, Foxn1, Gins1, Hyou1, Icoslg, Ikbkb,
Ikbkg, Il2, Il21r, Il2ra, Il2rg, Il7, Il7r, Irf8, Itgb2, Ivns1abp, Jak3, Lck, Lig4, Magt1, Malt1, Map3k14, Msn, Mthfd1, Nckap1l, Nhej1, Orai1, Pgm3, Pik3cd, Pik3r1, Pnp,
Pold1, Pold3, Prkdc, Psmb10, Psmb7, Ptprc, Rac2, Rag1, Rag2, Rasgrp1, Rasgrp2, Relb, Rfx5, Rfxank, Rfxap, Stim1, Tap1, Tap2, Tapbp, Tfrc, Tlr8, Tnfrsf4, Zap70
